PE(15:0/16:0)
Homo sapiens, Harmonizome dataset HMDB Metabolites of Enzymes

Link: http://www.hmdb.ca/metabolites/HMDB08890
Set type: metabolite
Association: protein-metabolite associations by manual literature curation
Measurement: association by literature curation

Genes (42):
- ATP11C (ATPase phospholipid transporting 11C (ATP11C blood group))
- PISD (phosphatidylserine decarboxylase)
- ATP8A2 (ATPase phospholipid transporting 8A2)
- PLTP (phospholipid transfer protein)
- PEBP1 (phosphatidylethanolamine binding protein 1)
- PLA2G4B (phospholipase A2 group IVB)
- PLSCR1 (phospholipid scramblase 1)
- PLSCR5 (phospholipid scramblase family member 5)
- PLA2G2D (phospholipase A2 group IID)
- ATP8B3 (ATPase phospholipid transporting 8B3)
- PLA2G12B (phospholipase A2 group XIIB)
- PLA2G5 (phospholipase A2 group V)
- ATP8A1 (ATPase phospholipid transporting 8A1)
- PLA2G4A (phospholipase A2 group IVA)
- PLA2G2E (phospholipase A2 group IIE)
- NAPEPLD (N-acyl phosphatidylethanolamine phospholipase D)
- PLA2G6 (phospholipase A2 group VI)
- ATP8B1 (ATPase phospholipid transporting 8B1)
- ATP11A (ATPase phospholipid transporting 11A)
- PEMT (phosphatidylethanolamine N-methyltransferase)
- PLD1 (phospholipase D1)
- PLSCR4 (phospholipid scramblase 4)
- PLA2G2F (phospholipase A2 group IIF)
- PLD3 (phospholipase D family member 3)
- ABHD4 (abhydrolase domain containing 4, N-acyl phospholipase B)
- PLA2G10 (phospholipase A2 group X)
- ATP10B (ATPase phospholipid transporting 10B (putative))
- ATP11B (ATPase phospholipid transporting 11B (putative))
- ATP8B4 (ATPase phospholipid transporting 8B4 (putative))
- PLSCR3 (phospholipid scramblase 3)
- ATP10D (ATPase phospholipid transporting 10D (putative))
- CEPT1 (choline/ethanolamine phosphotransferase 1)
- ATP9A (ATPase phospholipid transporting 9A)
- ATP8B2 (ATPase phospholipid transporting 8B2)
- PEBP4 (phosphatidylethanolamine binding protein 4)
- PLA2G3 (phospholipase A2 group III)
- SELENOI (selenoprotein I)
- PLD4 (phospholipase D family member 4)
- ATP10A (ATPase phospholipid transporting 10A (putative))
- PLD2 (phospholipase D2)
- PLSCR2 (phospholipid scramblase 2)
- PLA2G1B (phospholipase A2 group IB)
